epithelium regeneration
Drosophila melanogaster, Gene Ontology annotations

The regrowth of lost or destroyed epithelium.

Identifier: GO:1990399
Synonyms: regeneration of epithelium
Parent terms: is a tissue regeneration; is a epithelium development
Aspect: biological process
Evidence codes: IMP mutant phenotype

Genes annotated directly (5):
- Idgf1 (Imaginal disc growth factor 1): involved in, IMP PMID:26887495
- rdo (reduced ocelli): involved in, IMP PMID:26887495
- Sxl (Sex lethal): involved in, IMP PMID:26887495
- Spn88Eb (Serpin 88Eb): involved in, IMP PMID:26887495
- tra (transformer): involved in, IMP PMID:26887495
